GO term: BIM-BCL-xl complex
Species: Rattus norvegicus
Database: Gene Ontology annotations
Description: A heterodimeric protein complex consisting of BIM and BCL-xl, members of the Bcl-2 family of anti- and proapoptotic regulators.
Identifier: GO:0097140
Parent terms: is a Bcl-2 family protein complex
Aspect: cellular component
Evidence codes: ISO sequence orthology

Genes annotated directly (1):
- Bcl2l11 (Bcl2-like 11): part of, ISO
